Organism: Homo sapiens
Source: Enrichr library ARCHS4 TFs Coexp
Set type: genes whose expression correlates most with the named gene across public RNA-seq samples
Resource: http://amp.pharm.mssm.edu/archs4

Genes (299):
ADAM9, ADAMTS12, ADAMTS2, ADAMTSL1, ADD1, ADGRA2, AFAP1, AFF4, AGAP2, AHRR, AK5, AKAP11, ALDH1L2, ANGPTL2, ANKRD33B, ANTXR1, ANXA6, APP, ARHGAP21, ARHGAP31, ARHGEF12, ARHGEF17, ARPP19, ARSJ, ASB1,
ASCC3, ATP1B1, ATP2B4, ATP9A, ATXN1, BACE1, BDKRB2, BMPR2, BPNT2, C1orf198, CADM2, CALD1, CALU, CAMK2N1, CAMSAP2, CAVIN1, CCDC50, CCDC80, CCN2, CD248, CDC42EP3, CDC50A, CDH11, CDKN1A, CHN1,
CHPF, CHRM2, CHST3, CKAP4, CLIC4, CLIP2, CLTC, CLVS2, CNTNAP1, COL12A1, COL16A1, COL1A1, COL1A2, COL3A1, COL4A2, COL5A1, COL5A2, COL6A1, COL6A2, COL6A3, COL8A1, COMMD2, CRIM1, CTHRC1, CTIF,
CYBRD1, CYTH3, DAB2, DCLK1, DDR2, DGKI, DHCR7, DOCK1, DSEL, DST, DYNC1LI2, ECE1, EDA2R, EDIL3, EDNRB, EFEMP2, EGLN3, EHD2, EMILIN1, EPS15, EVC, EXT1, F2R, FAM114A1, FAM168A,
FAM168B, FAT1, FBLN5, FBN1, FBXW11P1, FIBIN, FKBP10, FKBP9, FN1, FNBP1, FNDC3B, FOXF1, FRMD6, FSTL1, GABRA4, GALNT10, GAS6, GBE1, GNG12, GPC1, GPM6B, GPR15, GREM1, GSK3B, HDLBP,
HECW2, HEG1, HIC1, HIPK2, HSPB2, HTRA1, IDS, IL6ST, IRF4, ITGA11, ITGAV, ITGB1, ITGBL1, JCAD, KANK2, KCNA1, KCNA2, KCNH1, KCNMA1, KCNN3, KCNS2, KIF26B, KIRREL1, LAMA4, LAMB1,
LAMB2, LAMC1, LONRF2, LOX, LOXL1, LOXL2, LPAR1, LRP1, LRRC17, LRRC59, LTBP1, LTBP2, MACF1, MAP1A, MAP4, MAP4K4, MGAT5, MICAL2, MMP2, MRAS, MRC2, MXRA7, MXRA8, MYL9, MYLK,
MYO5A, MYOF, NACC2, NAPB, NCS1, NDST1, NEK6, NEK7, NFAT5, NID1, NID2, NLK, NPTN, NTRK2, P3H3, PAFAH1B1, PALLD, PALM2AKAP2, PAMR1, PARVA, PCDHGA12, PCDHGB5, PCDHGC3, PCOLCE, PDGFRA,
PDGFRB, PHLDA3, PIP5K1C, PKD2, PLOD2, PMP2, PNMA2, PPP3R1, PRKAR1A, PRRX1, PSD3, PTPN11, PTPN14, PTPRM, PURA, PURB, PXDN, QKI, RAP2A, RCN1, RECK, RFTN1, RGL1, RIC1, RNF11,
ROCK1, RPS6KA2, RRM2B, RTN4, SACS, SAMD4A, SASH1, SCARB2, SCARF2, SCN1A, SCRN1, SEC24D, SEC61A1, SECISBP2L, SEMA5A, SEMA7A, SEPTIN11, SEPTIN2, SEPTIN8, SERPINH1, SETD7, SH3PXD2A, SH3PXD2B, SH3RF3, SHC3,
SHISAL1, SLC8A1, SMIM13, SMPD1, SNAP25, SNX25, SORT1, SPARC, SPIRE1, SPOCK1, SPRED1, SPTAN1, SPTBN1, STARD13, SULF1, SYT11, SYT16, TACC1, TAGLN, TEAD1, THBS1, THBS2, TIMP2, TIPARP, TMEM47,
TMOD2, TMTC1, TNFRSF10B, TNFRSF10D, TPM4, TRAM2, TRHDE, TRIM9, TRIO, TWIST2, TWSG1, UBE2H, UHMK1, VASN, VSTM4, WDFY3, WWTR1, YWHAG, ZBTB38, ZC3H11A, ZCCHC24, ZHX3, ZNF124, ZNF365

Gene set: ZMAT3 human tf ARCHS4 coexpression
